GO term: regulation of cellular response to oxidative stress
Species: Rattus norvegicus
Database: Gene Ontology annotations
Description: Any process that modulates the frequency, rate or extent of cellular response to oxidative stress.
Identifier: GO:1900407
Parent terms: is a regulation of cellular response to stress; is a regulation of response to oxidative stress
Regulates: regulates cellular response to oxidative stress
Child terms with annotated genes: negative regulation of cellular response to oxidative stress (11); positive regulation of cellular response to oxidative stress (3); regulation of removal of superoxide radicals (9)
Aspect: biological process
Evidence codes: IEA electronic annotation; IMP mutant phenotype; ISO sequence orthology; ISS sequence or structural similarity

Genes annotated directly (6):
- Alox5 (arachidonate 5-lipoxygenase): involved in, ISS; ISO
- Aifm2 (AIF family member 2, ferroptosis suppressor): involved in, IEA; ISO
- Prkn (parkin RBR E3 ubiquitin protein ligase): involved in, ISS; IEA; ISO
- Pink1 (PTEN induced kinase 1): involved in, IEA; ISO
- Pnpla8 (patatin like domain 8, phospholipase A2): involved in, IEA; ISO
- Adcyap1r1 (ADCYAP receptor type I): involved in, IMP PMID:16905223

Genes annotated directly: acts upstream of or within, ISO (5):
- Met (MET proto-oncogene, receptor tyrosine kinase)
- Mt2 (metallothionein 2)
- Fut8 (fucosyltransferase 8)
- Mt1a (metallothionein 1a)
- Slc7a11 (solute carrier family 7 member 11)

Genes annotated directly: involved in, ISO (4):
Slc25a14, Mapkap1, Nfe2l2, Abcd1

Further genes annotated to more specific terms (22):
Atox1, Atp7a, Cd36, Cd36l1, Dhfr, Fads2, Fbln5, Gch1, Hdac6, Hspb1, LOC134486712, Meak7, Mir132, Ncoa7, Oxr1, Reg3b, Rnf146, Scly, Tbc1d24, Tldc2, Trpm2, Tsc1
